# ZNF134 human tf ARCHS4 coexpression

Organism: Homo sapiens
Source: Enrichr library ARCHS4 TFs Coexp
Set type: genes whose expression correlates most with the named gene across public RNA-seq samples
Resource: http://amp.pharm.mssm.edu/archs4

Genes (299):
AASS, ABHD12B, AC008592.3, AC009977.1, AC011530.4, ACAT2, ADD2, ADH5, AEN, AK4, AKIRIN1, AL590762.7, AMHR2, ANKRD10, ANKRD18CP, APELA, AQR, ARFGAP3, ARID3B, ATAT1, ATF7IP, ATP6V0CP3, ATXN10, ATXN7L2, BDH2P1,
BEND4, BICD1, BMP2KL, BNIP3P17, BOD1L1, BRD8, BRME1, BTF3L4, C10orf88, C13orf42, C21orf91, C4orf46, C5orf34, CBX5, CCNB1IP1, CCNJ, CCT2, CELF1, CEP57L1, CFAP298, CHD9, CNMD, CRIPTO, CSE1L, CUL5,
CXADR, DBR1, DCAF13, DDX5, DNAJA2, DNMT3A, DNMT3B, DPF2, DPPA4, DTD1, EIF3IP1, EIF3L, EIF4A1P12, ELAVL2, ENAH, EPC1, FAM222B, FEM1C, FLVCR1, FMO4, FNBP1L, FUBP1, G2E3, G3BP1, GABRB3,
GCNT2, GIMAP3P, GPR176, GTF2A1, HACD3, HAUS1, HAUS1P3, HAUS3, HDAC2, HELLS, HHLA1, HNRNPA1P70, HNRNPC, HNRNPDL, HNRNPH1P3, HSDL1, ICE2, IDH1, IGF2BP1, IL19, IL7, JADE1, JARID2, KAT6B, KBTBD3,
KDM5B, KLHL11, KLHL15, KLHL7, KLHL9, KNOP1, KYAT3, L1TD1, LDHB, LIN28A, LINC03124, LRRN1, MAPK1IP1L, MAPK6, MARCHF7, MAT2A, MATR3, MED17, MED26, MINDY2, MLLT11, MOB4, MPDZ, MRPL42, MSH2,
MSH6, MYSM1, NAA11, NANOG, NLGN4X, NR6A1, NREP, NUDT10, NUDT21, NUDT9, NUP54, OAZ2, PALB2, PBX3, PDCD2L, PEBP1P3, PHC1, PHIP, PIWIL3, PLAA, PLCL2, PLRG1, PMAIP1, PNISR, PNMA1,
POLR3G, POU2F1, POU5F1, PPAT, PPIP5K2, PPP2CA, PRDM14, PRKD1, PSIP1, PSPC1, PTP4A1, PWWP3B, QSER1, RBM12, RBM25, RBMX, RBMXL2, RBPMS2, REST, RFWD3, RND3, RNF2, RNPS1, RNPS1P1, RO60,
RP1-203P18.1, RP1-27O5.3, RP1-91J24.1, RP11-15H20.8, RP11-168A11.4, RP11-177A2.5, RP11-17M15.2, RP11-208G20.2, RP11-240B13.2, RP11-325P15.1, RP11-51F16.9, RP11-80H18.3, RP5-1173I20.1, RPLP1P13, RRN3, SALL2, SALL4, SBNO1, SCB-64M4.1, SEC61A2, SECISBP2, SEMA6A, SENP5, SEPHS1, SF3B1,
SINHCAF, SKA2, SKOR2, SLC16A1, SLC16A14, SLC39A10, SLC7A3, SLC7A6OS, SLF1, SMARCA5, SMARCAD1, SMARCC1, SMC3, SNRNP40, SNRPN, SPG7, SRP9, SRSF10, SSBP2, SUPT16H, SUZ12P1, TAF7, TCP1, TERF1, TET1,
TET2, TGIF2, THAP8, TMEM218, TRAPPC13, TRIM24, TRIM71, TUBA1A, UBE2D3, UBE3A, UCHL1, UGGT2, UGP2, UNG, UPF2, URAHP, URB2, USP28, USP44, VASH2, VMA21, VN1R83P, VRTN, VSIG10, WSB1,
XRCC5, YWHAQ, ZBED8L, ZBTB21, ZFAND5, ZFP42, ZFR, ZIK1, ZMYM1, ZNF121, ZNF141, ZNF146, ZNF177, ZNF195, ZNF197, ZNF207, ZNF254, ZNF256, ZNF260, ZNF274, ZNF281, ZNF286A, ZNF398, ZNF43, ZNF470,
ZNF542P, ZNF551, ZNF581, ZNF606, ZNF626, ZNF627, ZNF649, ZNF678, ZNF681, ZNF682, ZNF689, ZNF701, ZNF714, ZNF723, ZNF730, ZNF732, ZNF738, ZNF770, ZNF782, ZNF850, ZNF90, ZNF92, ZNF93, ZSCAN12
